Organism: Candida albicans SC5314
Source: Gene Ontology annotations
Aspect: biological process
Evidence codes: IBA biological aspect of ancestor; IEA electronic annotation; ISS sequence or structural similarity

Genes annotated directly (3):
- FRS2 (phenylalanine--tRNA ligase subunit alpha): involved in, IBA
- FRS1 (phenylalanine--tRNA ligase subunit beta): acts upstream of or within, ISS PMID:9561746 | involved in, IBA
- MSF1 (phenylalanine--tRNA ligase): acts upstream of or within, IEA | involved in, IBA

GO term: phenylalanyl-tRNA aminoacylation
The process of coupling phenylalanine to phenylalanyl-tRNA, catalyzed by phenylalanyl-tRNA synthetase. The phenylalanyl-tRNA synthetase is a class-II synthetase. However, unlike other class II enzymes, The activated amino acid is transferred to the 2'-OH group of a phenylalanine-accepting tRNA. The 2'-O-aminoacyl-tRNA will ultimately migrate to the 3' position via transesterification.
Identifier: GO:0006432
Parent terms: is a tRNA aminoacylation for protein translation
